Organism: Homo sapiens
Source: Harmonizome dataset GO Biological Process Annotations 2015
Set type: biological process

Genes (20):
ETS1, CST3, DDR1, LEMD3, TCF15, ABL2, RGCC, DPP4, DDR2, CPB2, FGFR4, TGFB2, FAP, TGFB1, AGT, SOX9, MELTF, NOTCH1, SMAD3, ABL1

Gene list: regulation of extracellular matrix organization
Any process that modulates the frequency, rate or extent of extracellular matrix organization. (Gene Ontology, GO_1903053)
Link: http://amigo.geneontology.org/amigo/term/GO:1903053
